GO term: carbon dioxide transmembrane transporter activity
Species: Rattus norvegicus
Database: Gene Ontology annotations
Description: Enables the transfer of carbon dioxide (CO2) from one side of a membrane to the other.
Identifier: GO:0035379
Parent terms: is a transmembrane transporter activity
Aspect: molecular function
Evidence codes: IBA biological aspect of ancestor; IDA direct assay; IEA electronic annotation; ISO sequence orthology; ISS sequence or structural similarity

Genes annotated directly (5):
- Aqp1 (aquaporin 1): enables, ISS; IBA; ISO
- Rhag (Rh-associated glycoprotein): enables, ISS; ISO
- Aqp6 (aquaporin 6): enables, IDA PMID:23485707
- Rhcg (Rh family, C glycoprotein): enables, ISS; ISO
- Rhbg (Rh family B glycoprotein): enables, ISS; IEA; ISO
